Organism: Mus musculus
Source: miEAA, GO Annotations indirect mature

microRNAs (23):
mmu-miR-3064-5p, mmu-miR-342-3p, mmu-miR-362-5p, mmu-miR-3470b, mmu-miR-380-3p, mmu-miR-3087-3p, mmu-miR-324-3p, mmu-let-7b-5p, mmu-miR-290a-5p, mmu-miR-1192, mmu-miR-129-1-3p, mmu-miR-3085-3p, mmu-miR-7b-5p, mmu-miR-3108-5p, mmu-miR-129-2-3p, mmu-miR-758-3p, mmu-miR-377-3p, mmu-miR-301b-3p, mmu-miR-292a-5p, mmu-miR-495-3p, mmu-miR-470-5p, mmu-miR-122-5p, mmu-miR-340-5p

microRNA set: deadenylation-dependent decapping of nuclear-transcribed mRNA (GO:0000290)
